# MAGEA10

Organism: Homo sapiens
Source: Harmonizome dataset Pathway Commons Protein-Protein Interactions
Set type: interacting protein
Association: protein-protein associations from low-throughput or high-throughput protein-protein interaction data
Measurement: association by data aggregation

melanoma antigen family A10. This gene is a member of the MAGEA gene family. The members of this family encode proteins with 50 to 80% sequence identity to each other. The promoters and first exons of the MAGEA genes show considerable variability, suggesting that the existence of this gene family enables the same function to be expressed under different transcriptional controls. The MAGEA genes are clustered at chromosomal location Xq28. They have been implicated in some hereditary disorders, such as dyskeratosis congenita. Alternative splicing results in multiple transcript variants. Read-through transcription also exists between this gene and the downstream melanoma antigen family A, 5 (MAGEA5) gene.[provided by RefSeq, Oct 2011] (NCBI Entrez Gene Database, 4109)

Genes (1):
- UBC (ubiquitin C)

Link: http://www.ncbi.nlm.nih.gov/gene/4109
